GO term: mitochondrial proton-transporting ATP synthase complex assembly
Species: Macaca mulatta
Database: Gene Ontology annotations
Description: The aggregation, arrangement and bonding together of a proton-transporting ATP synthase in the mitochondrial inner membrane.
Identifier: GO:0033615
Parent terms: is a mitochondrial respiratory chain complex assembly; is a proton-transporting ATP synthase complex assembly
Aspect: biological process
Evidence codes: IBA biological aspect of ancestor; IEA electronic annotation

Genes annotated directly (7):
- ATPAF1 (ATP synthase mitochondrial F1 complex assembly factor 1): involved in, IBA
- ATP5F1D (ATP synthase F1 subunit delta): involved in, IEA
- ATP23 (ATP23 metallopeptidase and ATP synthase assembly factor homolog): involved in, IBA
- TMEM70 (transmembrane protein 70): involved in, IBA; IEA
- TMEM242 (transmembrane protein 242): involved in, IEA
- ATPAF2 (ATP synthase mitochondrial F1 complex assembly factor 2): involved in, IBA; IEA
- OXA1L (OXA1L mitochondrial inner membrane protein): involved in, IEA
